Gap junction trafficking and regulation
Rattus norvegicus, Reactome, Enrichment Map gene sets

Identifier: 10184891
Note: members projected from human orthologs

Genes (27):
Ap2m1 Clta Cltb Cltc Dab2 Dnm1 Dnm2 Gja1 Gja10 Gja3 Gja4 Gja5 Gja8 Gjb1 Gjb2 Gjb3 Gjb4 Gjb5 Gjb6 Gjc1 Gjc2 Gjd2 Gjd3 Gjd4 Myo6
Src Tjp1
